Organism: Homo sapiens
Source: Harmonizome dataset GeneRIF Biological Term Annotations
Set type: biological term
Association: gene-biological term associations from literature-supported statements describing functions of genes
Measurement: association by literature curation

Genes (8):
ABCB1, ADRB2, CYP3A5, IL4, LEP, LGALS1, TGFB1, VEGFA

Gene list: budesonide
A glucocorticoid steroid having a highly oxygenated pregna-1,4-diene structure. It is used mainly in the treatment of asthma and non-infectious rhinitis and for treatment and prevention of nasal polyposis. (Chemical Entities of Biological Interest Ontology, CHEBI_3207)
